microRNA set: hsa00982 Drug metabolism cytochrome P450
Species: Homo sapiens
Database: miEAA, miRWalk Pathways mature

microRNAs (36):
hsa-miR-7-5p, hsa-miR-488-3p, hsa-miR-107, hsa-miR-145-5p, hsa-miR-652-3p, hsa-miR-185-5p, hsa-miR-181a-5p, hsa-miR-26b-5p, hsa-miR-142-3p, hsa-miR-1-3p, hsa-miR-92a-3p, hsa-miR-30a-5p, hsa-miR-16-5p, hsa-miR-103a-3p, hsa-miR-22-3p, hsa-miR-27b-3p, hsa-miR-125b-5p, hsa-miR-513a-3p, hsa-miR-196a-5p, hsa-miR-9-5p, hsa-miR-335-5p, hsa-miR-133a-3p, hsa-let-7e-5p, hsa-miR-96-5p, hsa-miR-488-5p,
hsa-let-7b-5p, hsa-miR-155-5p, hsa-miR-197-3p, hsa-miR-92b-3p, hsa-miR-340-3p, hsa-miR-122-5p, hsa-miR-148b-3p, hsa-miR-124-3p, hsa-miR-132-3p, hsa-miR-106b-5p, hsa-miR-320a-3p
